Organism: Homo sapiens
Source: miEAA, GO Annotations indirect mature

microRNAs (22):
- hsa-miR-1-3p
- hsa-miR-124-3p
- hsa-miR-1296-5p
- hsa-miR-133a-3p
- hsa-miR-147a
- hsa-miR-16-5p
- hsa-miR-186-5p
- hsa-miR-196a-5p
- hsa-miR-3148
- hsa-miR-3153
- hsa-miR-324-5p
- hsa-miR-4504
- hsa-miR-4668-5p
- hsa-miR-4797-5p
- hsa-miR-5003-3p
- hsa-miR-5010-3p
- hsa-miR-542-3p
- hsa-miR-574-5p
- hsa-miR-6733-5p
- hsa-miR-6739-5p
- hsa-miR-6818-5p
- hsa-miR-6867-5p

microRNA set: purine-nucleoside phosphorylase activity (GO:0004731)
